GO term: ceramide glucosyltransferase activity
Species: Candida tropicalis MYA-3404
Database: Gene Ontology annotations
Description: Catalysis of the reaction: an N-acylsphing-4-enine + UDP-alpha-D-glucose = a beta-D-glucosyl-(1<->1')-N-acylsphing-4-enine + H+ + UDP.
Identifier: GO:0008120
Parent terms: is a UDP-glucosyltransferase activity
Aspect: molecular function
Evidence codes: IEA electronic annotation

Genes annotated directly (1):
- HSX11 (Hsx11p): enables, IEA
